PMC193633-gb-2003-4-7-r46-s4.xls-Terms With Genes Up T A549-Gene
Homo sapiens, Enrichr library Rummagene signatures

Study: PMC193633
Set type: gene sets mined from supplementary tables of open-access papers
Resource: https://rummagene.com/

Labelled up (113):
ABLIM1 ADM AK3 AKAP13 ALDH2 ARID3A ASS1 C4BPA CA9 CAPZB CD44 CDH1 CDH17 CDK10 CEACAM1 CEACAM5 CEACAM6 CEACAM7 CFD CHD4 CIB1 COL17A1 COL1A1 CST3 DDR1
DSC2 DSP ECM1 EFNA1 EPCAM ERBB3 F5 FGB FGG GPX1 GPX3 GRB10 GSN HLA-DRB1 HLA-DRB3 HLA-DRB4 HLA-DRB5 HOXB5 IFIT3 IFITM2 IFITM3 IGFBP3 IGFBP7 IL4R IRF9
ISG20 ITGB4 JUNB KLF4 KRT17 LAMA3 LAMB3 LGALS3 LGALS4 MARK3 METAP2 MFAP5 MMP2 MSLN MT1X MT2A MUC1 MUC5AC MUC5B MXI1 NCOR2 NDRG1 OAS1 PLAUR POLR2A
PRSS1 PRSS2 PRSS3 PRSS3P2 PSG1 PSG3 PSG4 PSG6 PSG7 PSG8 PSG9 PXDN RARRES1 RASSF7 RBMS1 RHOB S100A2 SDC4 SELENOW SEMA3B SEMA4D SERPINB5 SERPINF1 SFN SLC6A8
SLPI ST3GAL1 STX1A TAGLN TALDO1 TEP1 TFF1 TRIM29 TSPAN8 TXNIP VCAN ZFP36 ZFP36L2
